Organism: Gallus gallus
Source: miEAA, miRBase Seed family mature

microRNAs (1):
gga-miR-1585

microRNA set: GUGCCCA
